HG-9-91-01
Homo sapiens, KEA3, KinomeScan library

Content: kinases bound by a drug in KINOMEscan assays

Kinases bound (213):
AAK1, ABL1, ABL2, ACVR1, ACVR1B, ACVR2A, ACVR2B, ACVRL1, ALK, AMPK, AURKA, AURKB, AURKC, AXL, BLK, BMP2K, BMPR1A, BMPR1B, BMX, BRAF, BTK, CAMK1D, CDC42BPA, CDC42BPB, CDC42BPG,
CDK4, CDKL2, CHEK1, CHEK2, CHUK, CIT, COQ8A, COQ8B, CSF1R, CSK, CSNK1A1, CSNK1A1L, CSNK1E, DCLK1, DCLK2, DCLK3, DDR1, DDR2, DMPK, DSTYK, DYRK1B, EGFR, EPHA1, EPHA2, EPHA3,
EPHA4, EPHA5, EPHA6, EPHA7, EPHA8, EPHB1, EPHB2, EPHB3, EPHB4, EPHB6, ERBB2, ERBB3, ERBB4, ERN1, FER, FES, FGFR1, FGFR2, FGFR3, FGFR4, FGR, FLT3, FLT4, FRK, FYN,
GAK, HCK, HUNK, IRAK1, IRAK3, JAK1, JAK2, JAK3, KIT, KPCD, KPCD1, KPCD2, KPCD3, KPCE, KPCI, KPCT, LCK, LIMK1, LIMK2, LRRK2, LTK, LYN, M3K12, M3K13, M3K2,
M4K1, M4K3, MAP3K10, MAP3K19, MAP3K20, MAP3K3, MAP3K4, MAP3K7, MAP3K9, MAP4K2, MAP4K4, MAP4K5, MAPK10, MAPK7, MAPK8, MARK1, MARK2, MARK3, MARK4, MELK, MERTK, MET, MINK1, MK09, MK11,
MK14, MKNK2, MP2K1, MP2K2, MP2K3, MP2K4, MP2K5, MP2K6, MST1, MYO3A, MYO3B, NEK10, NEK11, NLK, NUAK1, NUAK2, PAK1, PAK4, PAK5, PAK6, PFCDPK1, PGFRA, PGFRB, PI42C, PIK3C2B,
PIP4K2B, PIP5K1A, PIP5K1C, PKAC, PKN1, PKN2, PLK4, PTK2B, PTK6, RET, RIOK1, RIOK3, RIPK2, ROCK1, ROCK2, RPS6KA1, RPS6KA2, RPS6KA3, RPS6KA6, SBK1, SBK3, SIK1, SIK2, SIK3, SLK,
SRC, SRMS, STK10, STK16, STK24, STK25, STK26, STK32A, STK32B, STK32C, STK35, STK36, STK38L, STK39, TAOK1, TAOK2, TAOK3, TEC, TEK, TESK1, TGFBR1, TGFBR2, TIE1, TNIK, TNK1,
TNK2, TNNI3K, TSSK1B, TTK, TXK, TYK2, TYRO3, ULK1, ULK2, ULK3, VGFR1, VGFR2, YES1
